Relations of Homo sapiens ARC in curated interaction databases, through Pathway Commons

ARC interacts with ACTA1 (HPRD) [PMID 11780067]; ACTL6A (HPRD) [PMID 11780067]; CCDC6 (BioGRID) [PMID 32062451]; CSRP2 (IntAct/BioGRID) [PMID 32296183]; DDX39A (BioGRID) [PMID 32393512]; DLG4 (IntAct/DIP) [PMID 23424281]; EGFR (BioGRID) [PMID 35384245]; FAM83B (IntAct/BioGRID) [PMID 28514442, 33961781]; FER (IntAct/BioGRID) [PMID 28514442, 33961781]; GSK3B (BioGRID) [PMID 33431799]; GTF2A1 (HPRD) [PMID 11780067]; GTF2B (HPRD) [PMID 11780067]; GTF2E1 (HPRD) [PMID 11780067]; GTF2E2 (HPRD) [PMID 11780067]; GTF2F1 (HPRD) [PMID 11780067]; GTF2H4 (HPRD) [PMID 11780067]; INSYN1 (BioGRID) [PMID 33961781]; ITPRID2 (IntAct/BioGRID) [PMID 28514442, 33961781]; KRAS (IntAct/BioGRID) [PMID 30194290, 34079125]; KRT15 (IntAct/BioGRID/HPRD) [PMID 16189514]; MED1 (HPRD) [PMID 11780067]; MED21 (HPRD) [PMID 11780067]; NDE1 (IntAct/BioGRID) [PMID 28514442, 33961781]; PCM1 (BioGRID) [PMID 32062451]; PIP4P2 (IntAct/BioGRID) [PMID 28514442, 33961781].
ARC interacts with RET (BioGRID) [PMID 32062451]; RIN2 (BioGRID) [PMID 33961781]; RNF216 (BioGRID) [PMID 24945773, 27995769]; S100P (IntAct/BioGRID) [PMID 32296183]; SH2D4A (IntAct/BioGRID) [PMID 32296183]; SMARCA4 (HPRD) [PMID 11780067]; SMARCB1 (HPRD) [PMID 11780067]; SMARCC1 (HPRD) [PMID 11780067]; SMARCC2 (HPRD) [PMID 11780067]; SMARCD1 (HPRD) [PMID 11780067]; SMARCE1 (HPRD) [PMID 11780067]; SPTBN4 (BioGRID) [PMID 17466953]; STUB1 (BioGRID) [PMID 33431799]; SUMO1 (BioGRID) [PMID 28553222]; SUMO2 (BioGRID) [PMID 28553222]; SUMO3 (BioGRID) [PMID 28553222]; TAF1 (HPRD) [PMID 11780067]; TBX18 (IntAct/BioGRID) [PMID 32296183]; TOP3B (BioGRID) [PMID 35748872]; TUBB (HPRD) [PMID 11780067]; UBE3A (BioGRID) [PMID 23671107].